Transcription factor: Myog (myogenin)
Organism: Mus musculus
Source: UniBind robust binding sites (part 2 of 6)
Method: ChIP-seq peaks with a well-placed motif match, within 1000 bases of a transcription start site; from most of the collection's experiments

Genes with a site, most supported first, continued:
Hpn, Scn1b, Gm45091, Nav2, Gas2, Ube3a, Mtmr10, Gm45212, Gm44795, Tm2d3, Selenos, Gm45081, Asb7, Lins1, ENSMUSG00000108778, Gm44645, Sema4b, Furin, Alpk3, ENSMUSG00000085080, Tmem135, Gm44995, Picalm, 2310010J17Rik, Rsf1,
Gm15635, Lipt2, Ucp2, Dnajb13, Gm44953, Gm47324, Art5, Apbb1, Dnhd1, Ampd3, ENSMUSG00000109808, Galnt18, ENSMUSG00000077902, Syt17, Gm45236, Otoa, Slc5a11, Arhgap17, Tlcd3b, Mylpf, Zfp688, Armc5, Ate1, Htra1, Dhx32,
Fank1, Inpp5a, Bet1l, Ric8a, Gm45785, Ifitm3, Rnh1, Hras, Lrrc56, Eps8l2, Gatd1, Slc25a22, Pnpla2, Prr33, Tspan32, ENSMUSG00000095279, ENSMUSG00000084783, Gm7600, ENSMUSG00000093319, Upf3a, Erich1, ENSMUSG00000074461, Gm37844, Tacc1, ENSMUSG00000110351,
Nrg1, Prag1, Vps37a, Cnot7, Gm16675, Asb5, Sh3rf1, Sh2d4a, Gmip, Comp, Crtc1, Bst2, Gm45704, Ndufb7, Pkn1, Prkaca, Gpt2, Adcy7, Nod2, Gm45290, ENSMUSG00000046413, Mt2, Gm45774, ENSMUSG00000110710, Ciapin1,
Coq9, Adgrg3, Usb1, Zfp319, Cklf, Phaf1, Thap11, Nutf2, ENSMUSG00000110586, Pdf, Ctrb1, Mon1b, ENSMUSG00000110592, Gm15655, Wfdc1, Gm26971, Map1lc3b, Trhr2, Snai3, Trappc2l, Galns, Gm45893, Dbndd1, Acta1, Gm45746,
Med17, Gm24067, Gm23008, Kank2, Herpud2, Gm29642, Scn3b, Gm5055, Gm10686, Hyou1, ENSMUSG00000111088, Phldb1, Gm47239, Sidt2, A830035O19Rik, Cldn25, Dlat, 2010007H06Rik, Pou2af3, Zc3h12c, Npat, Atm, Idh3a, Rcn2, Cimap1c,
Sin3a, Man2c1, Man2c1os, Arid3b, ENSMUSG00000103486, Celf6, Pkm, Uchl4, Rab11a, Cilp, Trip4, Myo1e, Sltm, Gnb5, Gm5366, Mapk6, 4933433G15Rik, Tmod3, Slc17a5, Irak1bp1, Ibtk, ENSMUSG00000103715, Snx14, Gm47410, Adamts7,
Plscr4, Plod2, B430319G15Rik, Dipk2a, Pik3cb, Ppp2r3a, Gm37260, 5830418P13Rik, Gm47328, Bfsp2, Manf, ENSMUSG00000090207, Sema3b, Slc38a3, Shisa5, Cspg5, Lrrfip2, Cmtm7, Rbms3, Mir26a-1, Zfp445, Flicr, Ppp1r3f, Slc35a2, ENSMUSG00000088211,
Atp6ap2, Fhl1, Pls3, Gm14748, Fam90a1b, Apoo, Amer1, Snx12, Phka1, Cenpi, ENSMUSG00000102207, Bex1, Pak3, Acot9, Klhl34, Cdkl5, Nhs, Mid1, Rrs1, Lactb2, Msc, ENSMUSG00000054493, Ube2w, Gm38342, Jph1,
Efhc1, Fam135a, Gm37580, Prim2, 1700001G17Rik, Zfp451, Fam168b, Hs6st1, Lman2l, Cnnm3, Ankrd39, Unc50, Coa5, Fhl2, Slc39a10, Myo1b, Gm31812, Gm5975, Nab1, Hecw2, Plcl1, Cflar, Stradb, Cdk15, Cyp20a1,
Raph1, Creb1, Mettl21a, Gm28982, ENSMUSG00000102140, Plekhm3, Tns1, Cdk5r2, Gm28294, Dnpep, Serpine2, Rhbdd1, ENSMUSG00000113880, Mir5126, Gm37738, Cab39, ENSMUSG00000087538, Ptma, Nppc, Sag, Klhl30, Ilkap, Kif1a, Fam174a, Pam,
Tfcp2l1, Ptpn4, 3110009E18Rik, Insig2, Gm37174, Zranb3, R3hdm1, Dars1, Dyrk3, Pik3c2b, Optc, Gm1627, Myog, Klhl12, Gm37935, Lgr6, Ptprv, Arl8a, Gm26642, Timm17a, Ipo9, Gm37333, Csrp1, Phlda3, Tnni1,
Gm37099, Cdc73, Uchl5, Ro60, Gm29170, Teddm2, Mir8114, Cep350, ENSMUSG00000102833, Tor1aip2, Ralgps2, ENSMUSG00000101905, ENSMUSG00000109913, Cop1, Dnm3, Scyl3, Atp1b1, Uck2, ENSMUSG00000102909, Atf6, Adamts4, Alyref2, ENSMUSG00000091993, ENSMUSG00000094668, Gm38104,
ENSMUSG00000103367, Cdc42bpa, Acbd3, Wdr26, Enah, Susd4, Mtarc2, Bpnt1, Gm37896, Kcnk2, ENSMUSG00000104507, Vash2, D730003I15Rik, Slc30a1, Syt14, Lamb3, 4930503O07Rik, A330023F24Rik, Gm16897, Cnksr3, Utrn, Stx11, Nhsl1, Map3k5, Mir7663,
LOC139637970, ENSMUSG00000089048, Gm9767, Tmem200a, Ncoa7, Tpd52l1, Nkain2, Rwdd1, Gm48045, Calhm5, Sec63, Ascc3, ENSMUSG00000112843, Vgll2, Asf1a, Mcm9, Hsf2, 4930467K11Rik, ENSMUSG00000055958, ENSMUSG00000091184, Spock2, Chst3, Lrrc20, D830039M14Rik, Tysnd1,
Tspan15, Sirt1, Nrbf2, Rtkn2, Arid5b, A930033H14Rik, Ank3, Ccdc6, Bicc1, Lrrc75b, Chchd10, ENSMUSG00000112864, Krtap10-25, Krtap10-34, Rrp1, Plpp2, C2cd4c, Palm, Kiss1r, R3hdm4, Cbarp, Mir6911, Mex3d, ENSMUSG00000104429, Klf16,
Adat3, Scamp4, Csnk1g2, Thop1, ENSMUSG00000090230, Mfsd12, Tle2, Gm15917, Uqcc6, 1500009L16Rik, ENSMUSG00000111699, Gm19989, Gm31592, Ntn4, Usp44, Plxnc1, Gm29684, ENSMUSG00000112439, Eea1, Btg1, ENSMUSG00000112647, ENSMUSG00000112544, Gm34921, Kitl, Trhde,
ENSMUSG00000084865, Best3, Irak3, Lemd3, Kics2, Avpr1a, Usp15, ENSMUSG00000099088, Gm4129, 4930503E24Rik, Cdk4, Baz2a, Cnpy2, Rpl41, Dgka, Drg1, Patz1, Pes1, Sec14l2, Ewsr1, Rhbdd3, Urgcp, Zmiz2, Snora9, Snhg15,
Cep68, Aftph, Vps54, Acyp2, ENSMUSG00000087474, Ublcp1, Ifi47, ENSMUSG00000082116, Rufy1, Tcf7, Aff4, Slc22a5, Tnip1, Sap30l, 2810021J22Rik, ENSMUSG00000098349, Flii, Akap10, Ncor1, Pigl, ENSMUSG00000085762, Hs3st3b1, 2310065F04Rik, Myh1, ENSMUSG00000085479,
9130213A22Rik, Cyb5d1, Naa38, Xaf1, Spns2, Ube2g1, Srr, Smg6, Mir22, Prpf8, Myo1c, Ssh2, Git1, Slc13a2, Slc46a1, Ift20, Tnfaip1, ENSMUSG00000084969, Nle1, Heatr6, Bcas3, Dhx40, Utp18, Mbtd1, Ankrd40,
Fam117a, Gm11521, Ngfr, Zfp652, Zfp652os, Phospho1, B4galnt2, Osbpl7, Socs7, Srcin1, Arl5c, Ormdl3, Gjd3, Krtap1-4, Krtap4-24, Gm14190, Gm11566, Klhl10, Nt5c3b, Acly, Stat5a, Plekhh3, Vat1, Rnd2, Mpp3,
Tmem101, Lsm12, Ubtf, Mir6930, Fam171a2, Gm11636, Hexim1, Pecam1, Milr1, Amz2, Fam20a, ENSMUSG00000085985, Vcf1, Mtnap1, Kif19a, Jpt1, Mif4gd, Slc25a19, Tsen54, Myo15b, Itgb4, ENSMUSG00000098792, Tmc8, Socs3, Cyth1,
Timp2, Cbx4, Eif4a3, Card14, Endov, Baiap2, Gm11767, Gm11770, Faap100, Itsn2, Gm3625, ENSMUSG00000075833, ENSMUSG00000097627, Slc66a3, Kcnf1, Grhl1, Rrm2, Mboat2, 2900060N12Rik, Cmpk2, Eipr1, Nampt, Hdac9, Etv1, Ifrd1,
Gm7008, Dock4, Zfp277, Strn3, Ap4s1, Hectd1, Mia2, Arf6, ENSMUSG00000052673, Atl1, Map4k5, ENSMUSG00000113302, Arid4a, 3110056K07Rik, Daam1, Gpr135, Dhrs7, Slc38a6, Dbpht2, Wdr89, Zbtb1, Churc1, Gm47752, Gm47765, Map3k9,
ENSMUSG00000113303, Gm48242, Psen1, Pnma1, ENSMUSG00000113052, Esrrb, Vash1, Ism2, Kcnk10, Eml5, 3300002A11Rik, Foxn3, Ttc7b, Ccdc88c, Trip11, ENSMUSG00000093579, ENSMUSG00000090185, Gm45777, Ifi27, Bdkrb2, Hhipl1, Evl, Gm16596, Slc25a29, ENSMUSG00000113361,
Gm17111, Zfp839, Eif5, Ppp1r13b, Adss1, Ncapg2, D430020J02Rik, Klf6, Pfkp, Gm48871, Gm18856, Gm48408, B230303A05Rik, Gm11352, Uqcrfs1, Foxf2, 1700018A04Rik, ENSMUSG00000098266, Mylk4, Tubb2b, Slc22a23, Prpf4b, Cdyl, Fars2, Lyrm4,
ENSMUSG00000114665, Rreb1, Tmem170b, Gm10790, Nol7, Rnf182, Atxn1, Fgd3, ENSMUSG00000113888, Cks2, Sfxn1, Cltb, Tspan17, Unc5a, Uimc1, Lman2, Dbn1, Dok3, B4galt7, Macroh2a1, Smad5, ENSMUSG00000098328, ENSMUSG00000098614, ENSMUSG00000098732, Idnk,
Gm48295, Gas1, ENSMUSG00000113257, Gm47585, ENSMUSG00000110393, Zfp729a, ENSMUSG00000114923, Ndufs6, Mrpl36, Tppp, Gm15912, ENSMUSG00000086743, Rhobtb3, Mctp1, ENSMUSG00000114554, Lysmd3, Ccnh, Rasa1, Vcan, Gm48730, ENSMUSG00000114425, Ankra2, Utp15, Gtf2h2, Cdk7,
Mast4, Gm47849, Mir449c, Cspg4b, Gm10734, Pelo, Zbtb35, Il3ra, Gm48860, Ube2e2, ENSMUSG00000114548, ENSMUSG00000114937, Dnajc9, Ppp3cb, 1810062O18Rik, Kat6b, Dlg5, Gm26660, Pbrm1, Gnl3, Ncoa4, Ldb3, Tspan14, Txndc16, Gpr137c,
ENSMUSG00000115275, Ap5m1, Exoc5, Naa30, Pip4p1, Zfp219, Gm49086, Tox4, Lrp10, ENSMUSG00000115767, Psmb11, Pabpn1, Slc22a17, ENSMUSG00000093452, Fitm1, Gm15932, Tinf2, Gm49067, Tgm1, Cryl1, Il17d, Xpo4, 1700109G14Rik, Kpna3, Dleu7,
Extl3, Stmn4, Rhobtb2, Ppp3cc, Fndc3a, Itm2b, Snora31, 1700108F19Rik, Vwa8, Naa16, Klf12, Pou4f1, Gpr180, Pcca, Ghr, Nadk2, Lmbrd2, Skp2, Gm5144, Zfp622, Gm49285, Sema5a, Snhg18, ENSMUSG00000089072, Matn2,
ENSMUSG00000115345, Cox6c, Gm34150, Pabpc1, Gm41300, Gm35248, 2310043O21Rik, Zfpm2, Eif3e, Emc2, Gm10373, Sybu, Utp23, Ntaq1, Gm15943, Tmem65, Ndufb9, Tatdn1, Washc5, Nsmce2, Gm25628, Gm49422, Zfp41, ENSMUSG00000089396, Puf60,
Hgh1, Scx, Fbxl6, Slc52a2, 1110038F14Rik, Gga1, Lgals1, Gm10865, Galr3, Kdelr3, Gm16575, Nptxr, Snord83b, Syngr1, Sgsm3, Aco2, Phf5a, Pmm1, Gm29019, Rrp7a, Poldip3, Rnu12, A4galt, Prr5, Fbln1,
Ppara, Trmu, Gm49548, Creld2, Alg12, ENSMUSG00000093394, Slc2a13, Tmem117, Wnt10b, Ddn, Prph, Gm16537, Lima1, Gm49494, Pou6f1, 1110013H19Rik, Galnt6, Pcbp2, Map3k12, Hnrnpa1, Copz1, ENSMUSG00000084304, Adcy9, Nudt16l1, Gm16861,
Rogdi, Alg1, Gm1600, Socs1, Rmi2, Zc3h7a, Bfar, Pphln1-ps1, Dnm1l, Sdf2l1, Crkl, Slc7a4, Dvl3, Camk2n2, Psmd2, Eif4g1, Vps8, Map3k13, 1300002E11Rik, Dnajb11, Tbccd1, Dlg1, Tfrc, Kalrn, Sec22a,
Hspbap1, Iqcb1, Eaf2, Stxbp5l, Timmdc1, Igsf11, Qtrt2, Ccdc191, Naa50, Atp6v1a, Abhd10, Gm15640, Gm15638, Gm49634, Nxpe3, Senp7, Tbc1d23, Cpox, Hspa13, E330011O21Rik, ENSMUSG00000046119, Mrps6, Slc5a3, Gm49711, Dop1b,
ENSMUSG00000088269, Arid1b, Rsph3a, Gm1604a, 6530411M01Rik, Gm49809, Acat3, Dact2, Gm34510, Smoc2, Wdr27, 1600012H06Rik, Rgmb, Gm7531, Zfp54, Zfp40, Zfp13, Pdpk1, Amdhd2, Rnps1, D330041H03Rik, Tbl3, Ndufb10, Mrps34, Eme2,
Mapk8ip3, Clcn7, Jmjd8, Mcrip2, Rab11fip3, Nme4, Arhgdig, Ergic1, Cuta, Gm50316, ENSMUSG00000117007, Gm26885, U2af1, Gm30571, Cyp4f41-ps, Zfp472, Nfkbie, Hsp90ab1, Mrpl14, Tmem63b, 1600014C23Rik, F630040K05Rik, ENSMUSG00000089208, Foxp4, Satb1,
Kat2b, Plin5, Sema6b, Fem1a, Safb2, Safb, Nrtn, Slc25a23, Fbxl17, Pja2, Tmem232, Ralbp1, ENSMUSG00000117315, Clip4, Alk, Ehd3, Dpy30, Ltbp1, Strn, Gm33055, Sos1, Pkdcc, Rpl21-ps7, ENSMUSG00000117431, Rhoq,
Mcfd2, Crem, ENSMUSG00000063087, Greb1l, Cables1, Mir1901, ENSMUSG00000097440, Gprasp3, Ttc39c, Gm50063, Osbpl1a, Gm49970, Impact, Fhod3, ENSMUSG00000054745, Sap130, Fam13b, Cdc23, Sil1, Gm50149, Ecscr, Gm41693, Pura, Hbegf, Wdr55,
BC037039, Ndfip1, Ppp2r2b, Ctxn3, Myoz3, Ndst1, Napg, Txnl1, Gm50354, Gm50353, Nedd4l, Gm50220, Malt1, Seh1l, Gm26910, Mbd2, Mapk4, Gm9925, Rpl17, Gm23301, Snord58b, Slc66a2, Nfatc1, 4930592I03Rik, Gm52988,
Aldh3b1, ENSMUSG00000024869, Nudt8, 4833408A19Rik, Kdm2a, B4gat1, Gm50388, Rin1, Cd248, Catsper1, Cfl1, Ap5b1, Rela, Fam89b, Neat1, ENSMUSG00000043488, Tigd3, Znhit2, Tm7sf2, Cdc42bpg, Men1, Prdx5, Trmt112, Gm18842, Uqcc3,
Gm50346, Fth1, Lrrc10b, Osbp, Gnaq, Prune2, Rfk, Cemip2, 2410080I02Rik, Klf9, Dmrt3, Smarca2, Plpp6, Spata6l, Jak2, Plgrkt, Ermp1, Ankrd22, ENSMUSG00000087579, Exoc6, Cyp26a1, Slc35g1, Tctn3, Entpd1, Arhgap19,
Marveld1, Dnmbp, Erlin1, Kazald1, ENSMUSG00000100417, Fbxw4, Npm3, Gm15491, Wbp1l, Neurl1a, Xpnpep1, Add3, Pdcd4, Atrnl1, Nanos1, Fam171a1, C1ql3, Rsu1, Gm13270, Otud1, Etl4, Arhgap21, Gm13375, Enkur, Thnsl1,
Ehmt1, Zmynd19, Dph7, Nrarp, Lrrc26, Uap1l1, Edf1, Camsap1, Ubac1, Nacc2, Snapc4, Gm13563, Notch1, Egfl7, Surf4, Stkld1, Cacfd1, Sardhos, Tsc1, Mir3088, ENSMUSG00000048316, Prrt1b, Gle1, Zdhhc12, Endog,
1700001O22Rik, BC005624, Abl1, Gm13442, Bbln, Ak1, Cdk9, Mir2861, Mir3960, ENSMUSG00000086939, Pbx3, Stom, Dennd1a, Lhx2, Orc4, Mbd5, Upp2, Pkp4, Tanc1, Itgb6, Gca, Klhl41, Mtx2, ENSMUSG00000082152, Rbm45,
Itga4, Fam171b, Slc43a1, ENSMUSG00000118479, Mir6999, Dgkz, 4631405J19Rik, Trp53i11, Tspan18, Gm10804, Gm13889, Alkbh3os1, Traf6, ENSMUSG00000085417, Trim44, Gm10799, Lgr4, Lpcat4, Slc12a6, ENSMUSG00000096764, Actc1, Actc1dt, G630016G05Rik, ENSMUSG00000086328, ENSMUSG00000086462,
Pak6, Rmdn3, Sptbn5, Gm52968, Capn3, Serf2, ENSMUSG00000081219, Cep152, Usp8, Ciao1, Tmem127, Dusp2, Astl, Mrps5, Zfp661, Vps16, Pced1a, Cenpb, Ap5s1, Pank2, Gm36967, Mkks, Slx4ip, Gm56450, Rrbp1,
Xrn2, Gins1, Tbc1d20, Rem1, Pofut1, Kif3b, ENSMUSG00000079001, Bpifa3, Snta1, E2f1, Nfs1, Romo1, Dlgap4, 4930405A21Rik, Myl9, Tti1, Rprd1b, Bpi, Lpin3, Mybl2, Jph2, Tomm34, Stk4, Rbpjl, Zmynd8,
Prex1, Znfx1, Zfas1, Gm25878, ENSMUSG00000098430, ENSMUSG00000083436, ENSMUSG00000085914, Gm20431, Peds1, Gm14321, Ripor3, Gm14236, Mocs3, Dpm1, ENSMUSG00000093752, Pfdn4, Gm14271, Tfap2c, Gm20490, Rab22a, Ppp4r1l-ps, Vapb, Ctsz, Prelid3b, Mtg2,
Hrh3, Mir133a-2, Ythdf1, Zbtb46, Dnajc5, Hey1, Tpd52, Pag1, Snx16, E2f5, Ca2, Ythdf3, Zmat3, Atp11b, Gm43820, Gm42752, Mfsd8, Gm2011, 6430590A07Rik, Pgrmc2, Ndufc1, Dclk1, Nbea, Gm34240, Mir8120,
Etfdh, 4930579G24Rik, Glrb, ENSMUSG00000087902, Gm37025, Bglap2, Pmf1, Rxfp4, Rit1, Adam15, Zbtb7b, Il6ra, Gm42809, Atp8b2, Slc27a3, Pi4kb, Gm42743, H2bc18, Lix1l, Pias3, Prkab2, Phgdh, Tbx15, Gm43135, Dennd2c,
Gstm1, Ampd2, Sort1, Gm12523, Wdr47, Clcc1, Dph5, A930005H10Rik, Cdc14a, Lrrc39, Gm42892, Cnn3, Gclm, Bcar3, Pde5a, Mettl14, Mcub, Lef1os1, Cyp2u1, ENSMUSG00000097761, Manba, Nfkb1, Dnajb14, 1110002E22Rik, Trmt10a,
Bmpr1b, Ccn1, ENSMUSG00000097183, Ddah1, Syde2, Dnajb4, Gm26456, Lyn, Nsmaf, Rab2a, Cfap418, ENSMUSG00000080663, Triqk, Tmem64, Ripk2, Parail, Wwp1, Nkain3, Gm24607, Gm11915, Ube2j1, 4933421O10Rik, ENSMUSG00000095871, Rusc2, Ccin,
Clta, Gm12493, Xpa, Nans, Anks6, Tmem38b, Ptpn3, Txn1, Zkscan16, Dnajc25, Slc31a2, Whrn, Tle1, C630043F03Rik, Bnc2, Gm13273, Elavl2, Patj, Usp1, 0610043K17Rik, E130102H24Rik, Mier1, Gm12746, Gm12951, Tesk2,
Hpdl, Gm12994, Gm12857, Foxo6, Scmh1, Ctps1, Zfp69, Smap2, Macf1, Rhbdl2, Fhl3, Sf3a3, Gm12958, Sync, Epb41, ENSMUSG00000083368, Taf12, Eya3, Fam76a, Zdhhc18, Grhl3, Asap3, Kdm1a, Wnt4, Hspg2,
Alpl, Otud3, Capzb, Arhgef10l, Epha2, Clcnkb, Plekhm2, Tnfrsf1b, Gm15969, Zbtb48, Tprg1l, Pex10, Ssu72, Tmem240, 1500002C15Rik, Vwa1, Dvl1, Krit1, Ankib1, Abcb1b, Gm5106, Gm42676, Pclo, Phtf2, Tmem60,
Rsbn1l, A630072M18Rik, Armc10, Fbxl13, Napepld, Kcnh2, ENSMUSG00000086729, Atg9b, Abcb8, Asic3, Smarcd3, Nub1, Prkag2, 1700096K18Rik, Selenoi, Slc5a6, Atraid, Ucn, Zfp513, Yes1, ENSMUSG00000107277, Ctbp1, ENSMUSG00000097271, Add1, Mir7036b,
Ablim2, Tada2b, Cfap184, Wdr1, Bod1l, Gm42462, Lcorl, Anapc4, ENSMUSG00000106808, Pgm2, Gm43721, Atp8a1, Gm5108, Tec, Slc10a4, Dcun1d4, Chic2, ENSMUSG00000085858, Igfbp7, Grsf1, Areg, Btc, ENSMUSG00000096726, Mir1961, Shroom3,
Bmp2k, Gm9484, Prkg2, Cops4, Gm43333, Cdc7, Gfi1, ENSMUSG00000090030, Atp5me, ENSMUSG00000118523, Pcgf3, Pgam5, Fbrsl1, Gm42596, ENSMUSG00000106191, Ung, Kctd10, Ube3b, Sppl3, Bicdl1, Fbxo21, ENSMUSG00000088085, Gm43051, Plbd2, Hectd4,
Trafd1, Gm42020, Acad12, Acad10, Brap, Atp2a2, Anapc5, Bcl7a, ENSMUSG00000087336, Denr, Vps37b, ENSMUSG00000106261, Abcb9, Stx2, Mrps17, Fzd9, Hspb1, Sh2b2, Fis1, Spacdr, Mir7037, Mtif3, Flt1, 8430423G03Rik, Medag,
Hsph1, Fry, Pds5b, Pon2, Sdhaf3, Gm26774, Thsd7a, Ing3, Gpr37, ENSMUSG00000043340, Gm42547, Prrt4, Atp6v1f, Ube2h, 1700095J07Rik, ENSMUSG00000086854, Cep41, Copg2, ENSMUSG00000085321, Zc3hav1l, Clec2l, Kdm7a, Gm49041, Dennd2a, Tcaf1,
Pdia4, Zfp398, Mir148a, Snx10, Hoxa1, Hotairm1, ENSMUSG00000098537, ENSMUSG00000086946, Scrn1, Lsm5, Nt5c3, Vmn1r4, Ppm1k, Herc6, Rpia, ENSMUSG00000079511, Ccdc142, Wbp1, Spr-ps1, Rab11fip5, Mxd1, Gm43904, Gata2, Kbtbd12, Nup210,
ENSMUSG00000097693, 1810044D09Rik, ENSMUSG00000087317, ENSMUSG00000045095, Edem1, Gm44199, Tsen2, Raf1, ENSMUSG00000107994, Zfp637, Dcp1b, Cecr2, M6pr, Chd4, Mir7045, Cd9, ENSMUSG00000101162, Aebp2, Abcc9, Gm43909, Ppp6r1, Gm44878, Zfp110, Bicra, Napa,
Bbc3, Zc3h4, Ptgir, Calm3, Irf2bp1, Six5, Gm25134, A930016O22Rik, Smg9, Phldb3, 9130221H12Rik, Cic, Gm29763, Ltbp4, Sertad1, Prx, Dyrk1b, Zfp36, Gm44710, Actn4, Kcnk6, Zfp30, Zfp14, Zfp382, Capns1,
1700020L13Rik, Wdr62, Tmem147, Tmem147os, Lsr, Fam187b, Lgi4, Gramd1a, Gm10640, Gm30684, Plekhf1, Gm33989, Gm18256, ENSMUSG00000074141, Fuz, Gys1, ENSMUSG00000109632, Dbp, Gm45487, Gm45311, Tjp1, Tars3, Adamts17, Lysmd4, 1700112J16Rik,
Gm44669, Synm, Gm45102, Chaserr, Ticrr, Unc45a, Hddc3, Gm15880, Iqgap1, Pde8a, Stard5, Gm16638, ENSMUSG00000109341, Fam181b, ENSMUSG00000054061, Nars2, C230038L03Rik, Gab2, Usp35, Kctd21, ENSMUSG00000097749, Capn5, ENSMUSG00000108985, Gm45548, Rhog,
Stim1, Cavin3, Gm45667, Smpd1, Arfip2, ENSMUSG00000089847, Gm45799, Dennd5a, Gm23100, Gm45515, Eif4g2, Mical2, Parva, Btbd10, Knop1, Iqck, Gprc5b, Crym, ENSMUSG00000053081, Usp31, Cog7, Gm44987, Gga2, Ubfd1, Ears2,
Xpo6, Rabep2, ENSMUSG00000108382, Aldoa, Taok2, Cdipt, Cdiptos, ENSMUSG00000000486, Zfp553, Fbrs, Srcap, Bcl7c, Mir762, Fbxl19, Stx4a, ENSMUSG00000087530, Tial1, Gm32816, ENSMUSG00000096557, Nsmce4a, Plekha1, ENSMUSG00000086108, Acadsb, Ikzf5, Chst15,
Gm10584, Uros, Bccip, Adam12, Pwwp2b, Caly, Rassf7, Sct, Tspan4, Polr2l, Mob2, Krtap5-25, Krtap5-20, Krtap5-1, Krtap5-4, Syt8, Lsp1, Nctc1, Mir675, Gm28821, Kcnq1ot1, Mcoln1, Ctxn1, Arglu1, Mir7654,
Gm32540, Col4a1, Col4a2, Mcf2l, Lamp1, Grtp1, ENSMUSG00000099338, Adprhl1, Mrps31, Gm45453, Kat6a, Ido1, Plekha2, ENSMUSG00000110148, Plpp5, ENSMUSG00000109603, Eif4ebp1, Cldn23, Slc7a2, Irf2, Wwc2, Pbx4, Gatad2a, Hapln4, Slc25a42,
Upf1, Klhl26, Rex1bd, Ssbp4, Gdf15, Pgpep1, Pik3r2, ENSMUSG00000100691, Kcnn1, ENSMUSG00000020887, Map1s, Nr2f6, Colgalt1, Zfp882, Rab8a, Gm16091, Prmt9, 1700011L22Rik, Mmaa, ENSMUSG00000097174, Tecr, Palm3, Mast1, Best2, Itfg1,
Phkb, Siah1a, ENSMUSG00000074178, Aktip, Lpcat2, Bean1, Rrad, Hsf4, Ripor1, Has3, Ist1, Glg1, Fa2h, Bcar1, Tmem170, Atmin, Cmip, Dnaaf1, Hsdl1, Usp10, ENSMUSG00000092329, Mir7687, Cox4i1, Emc8, Gm27021,
ENSMUSG00000104484, Zfpm1, Pabpn1l, Mir6396, Gm10612, Gm45894, Tcf25, Afg3l1, Abcb10, Sprtn, Exoc8, Disc1, Gm26759, Irf2bp2, Gm45805, Pard3, Arhgap42, Fut4, Panx1, Pde4a, Qtrt1, Gm16853, Smarca4, Dock6, Zfp810,
Gm48652, Rp9, Gm16164, Dpy19l1, Gm47772, Eepd1, Tirap, Cdon, Ei24, Pknox2, ENSMUSG00000111462, Mir100, Gm48742, Tbcel, Nectin1, Mcam, ENSMUSG00000097617, Drc12, H2ax, ENSMUSG00000105072, ENSMUSG00000060467, Gm24166, Tmem25, Gm48702, Apoa5,
Cadm1, Gm5617, Rbm7, Il18, Ube2q2, Scaper, Gm7435, Tspan3, Scamp2, Islr2, 1600029O15Rik, ENSMUSG00000095956, ENSMUSG00000052143, Coro2b, Pias1, Skor1, Map2k5, 2300009A05Rik, Gm16759, Aagab, Iqch, Smad3, Dapk2, Fbxl22, Vps13c,
ENSMUSG00000111043, Mindy2, Gm10642, Gm38111, Tcf12, Scg3, Elovl5, Gm47430, Col12a1, Tent5a, Ube3d, Rwdd2a, Pgm3, ENSMUSG00000103710, Spsb4, Dbr1, Gm5627, Poc1a, Zmynd10, Gmppb, Mir7088, Dag1, Slc26a6, ENSMUSG00000025646, Plxnb1,
Gm7628, ENSMUSG00000106208, Dhx30, Smarcc1, Nbeal2, Dync1li1, ENSMUSG00000097240, Gm16295, Scn5a, Csrnp1, ENSMUSG00000111639, Xirp1, Trak1, Sec22c, Nktr, Hhatl, Pomgnt2, ENSMUSG00000111873, Lars2, Gm14379, Wdr13, Mid1ip1, Bcor, Med14, Gm14634,
Usp9x, Slc9a7, Cdk16, Wdr44, Akap17b, Upf3b, Zbtb33, Mtm1, Fate1, Plxnb3, Irak1, Mir718, Mir5132, Flna, Dnase1l1, Plxna3, Prrg1, Gm14733, Pdk3, Gspt2, ENSMUSG00000085314, Gm14902, Cited1, Gm14858, Uprt,
Atp7a, Sh3bgrl, Nap1l3, Pcdh19, Zmat1, Rab9b, Ripply1, Tsc22d3, Psmd10, Atg4a, Tro, Hsd17b10, Kdm5c, Ptchd1, Gm15156, Pdha1, Adgrg2, Phka2, Ap1s2, Prps2, Arhgap6, Gm16041, ENSMUSG00000102706, ENSMUSG00000097797, Gm38223,
Rdh10, Ogfrl1, Smap1, Gm38173, Bag2, Imp4, Vma22, Kansl3, ENSMUSG00000102676, Stat1, Gls, 1700066M21Rik, 4930558J18Rik, Aox2, Nif3l1, Gm28411, Bmpr2, ENSMUSG00000085965, Gm37198, Pard3b, Ino80d, Ino80dos, 1700039I01Rik, Idh1, Ikzf2,
Rufy4, Arpc2, Zfp142, Bcs1l, Cnppd1, Gm50472, A630095N17Rik, Gm15179, Sgpp2, Irs1, Dis3l2, Dnajb3, ENSMUSG00000103292, Scly, Gm17090, Espnl, ENSMUSG00000100253, Twist2, Sned1, Hdlbp, Septin2, Sept2, St8sia4, Gin1, Relch,
Pign, Epb41l5, Gm29345, Nckap5, Ccnt2, 2900009J06Rik, Cxcr4, Rassf5, Gm37954, Slc60a1, Ptpn7, Kif21b, Gm15850, Gm28501, Gm37423, Zbtb41, Glrx2, ENSMUSG00000096851, Gm15479, Dhx9, A830008E24Rik, Ier5, BC034090, Abl2, Gm28694,
Gm37115, Gm38060, Gas5, Gm26224, Gm37634, Sft2d2, Pogk, Mgst3, Ddr2, Dusp12, Gm26620, Fmn2, Rgs7, Desi2, Mixl1, Nvl, Nenf, Ppp2r5a, Ints7, Dtl, Akap12, Lrp11, Ust, Adgrg6, ENSMUSG00000111888,
Reps1, Eya4, Gm15271, Ccn2, ENSMUSG00000087400, ENSMUSG00000112521, Tspyl1, Gm31378, Fyn, Gm25613, Amd1, Wasf1, Mical1, Smpd2, Ppil6, 5730435O14Rik, Mtres1, Cd24a, Gm47433, Hace1, Gm47023, Cep85l, Gm47641, Gm36595, Duxf3,
Sh3rf3, Sgpl1, Col13a1, ENSMUSG00000112378, Egr2, Mrln, Cisd1, Specc1l, Smarcb1, Gm16220, Slc5a4a, Prmt2, ENSMUSG00000112662, Gatd3a, ENSMUSG00000112641, Cnn2, Polr2e, Cirbp, Gamt, ENSMUSG00000084658, Sf3a2, Plekhj1, Gng7, Diras1, Gm16099,
Eef2, Ncln, Slc41a2, Hsp90b1, ENSMUSG00000092686, 1700113H08Rik, Igf1, Gnptab, ENSMUSG00000112428, Tmcc3os, Gm47669, Gm48085, Lin7a, Nap1l1, Phlda1, Rab3ip, ENSMUSG00000112627, Rap1b, ENSMUSG00000112458, Gm48115, Gm48435, Rassf3, Gm35696, Mirlet7i, ENSMUSG00000112237,
Marchf9, Arhgef25, Pip4k2c, Mars1, ENSMUSG00000098057, R3hdm2, Shmt2, ENSMUSG00000040195, ENSMUSG00000087163, Mir6917, Suox, Gm31793, Mtfp1, Sf3a1, Ccdc157, Lif, Nefh, Mrps24, Aebp1, Camk2b, Ppia, Vwc2, ENSMUSG00000086584, Cobl, Ehbp1,
B3gnt2, Gm24917, Eml6, ENSMUSG00000083990, Asb3, Gpr75, Ubtd2, Stk10, Fbxw11, Npm1, ENSMUSG00000073052, Ttc1, Clint1, Trim7, Mgat1, Adamts2, ENSMUSG00000085564, Sar1b, Vdac1, Carinh, Anxa6, Arf1, Flcn, ENSMUSG00000087249, Mir6921,
Natd1, Specc1, Zswim7, Ttc19, ENSMUSG00000077457, Cdrt4os1, Arhgap44, Myocd, ENSMUSG00000085348, Rnf222, Vamp2, Alox12b, Wscd1, Cluh, Mir22hg, Ywhae, Doc2b, Rflnb, Abhd15, Gm10392, Taok1, Nufip2, Phf12, Rab34, Poldip2,
Vma12, Nlk, Adap2, Rhot1, Psmd11, Asic2, Rffl, Rad51d, Mmp28, Aatf, Dhrs11, 4930502E09Rik, Tbx4, Vmp1, Ptrh2, Hlf, Spag9, B230206L02Rik, Tob1, Lrrc59, Ppp1r9b, Dlx3, Gngt2, ENSMUSG00000085578, 4833417C18Rik,
Gm11532, Lasp1, Cacnb1, Thra, Nr1d1, Cdc6, Krtap2-22, Krtap2-4, Krtap4-1, Krtap4-6, Gm52961, Gm14193, Krtap4-27, Krtap4-16, Gm11553, Krtap29-1, Krt31, Jup, Stat5b, Mir6928, Naglu, Coasy, Psme3, Nbr1, Etv4,
Sost, Bloodlinc, Plekhm1, Gm11661, Itgb3, Mrc2, Marchf10, Tanc2, Nol11, Abca5, Slc39a11, Wbp2, Trim47, Mrpl38, Rnf157, Ube2o, Snord1a, Snord1b, Syngr2, Gm20708, Rbfox3, Mir1932, Chmp6, Aatk, Cep131,
0610009L18Rik, Actg1, Mcrip1, Gm28192, Csnk1d, Sectm1b, Foxk2, Rab40b, Fn3krp, Gm29513, Osr1, Adam17, Gm49586, Ywhaq, Gm4419, Rsad2, Pxdn, Cbll1, Hbp1, Gm19056, Gm18622, 4933406C10Rik, F730043M19Rik, Polr1f, Ahr,
Gm48236, Gm18442, ENSMUSG00000114166, Dtd2, ENSMUSG00000064663, 1700031P21Rik, Eapp, Nfkbia, Pnn, Fbxo33, Prpf39, Vcpkmt, Pcnx4, Hif1a, Sgpp1, Akap5, Sptb, ENSMUSG00000112150, Plekhh1, Gm26796, Susd6, Gm47941, Slc8a3, Papln, Gpatch2l,
Gstz1, Ahsa1, Vipas39, ENSMUSG00000106561, Gm18615, Adck1, Gm5655, ENSMUSG00000113268, Gm53034, Gpr68, Gm37019, Yy1, Gm34220, ENSMUSG00000113478, Mir667, Tecpr2, Cinp, Ankrd9, Ckb, 5033406O09Rik, Tdrd9, Aspg, Kif26a, Akt1, Zbtb42,
Brf1, 9230104M06Rik, Pacs2, ENSMUSG00000104729, Zfp386, ENSMUSG00000053499, Gm47514, Pitrm1, Dip2c, Zmynd11, Ryr2, Lgals8, Gm18262, Rala, ENSMUSG00000113528, ENSMUSG00000113688, ENSMUSG00000082396, H3c7, H1f4, H4c3, Slc17a4, ENSMUSG00000105874, ENSMUSG00000113170, Gm29458, ENSMUSG00000100071,
Ranbp9, Gm33195, ENSMUSG00000113492, Mylip, 5033430I15Rik, Id4, A330033J07Rik, Card19, Spin1, Simc1, Fgfr4, Ddx46, Hnrnpa0, Gkap1, Kif27, Qng1, Gm47584, Slc35d2, Prxl2c, Slc71a2, Zfp759, Zfp87, Gm26965, Zfp738, Srd5a1,
Nsun2, Slc12a7, Rfesd, Gpr150, 9330111N05Rik, Gm4211, Adgrv1, Gm48155, Mtx3, Wdr41, Arhgef28, Cartpt, Marveld2, Erbin, ENSMUSG00000109853, Gm48534, Gm38397, Mcidas, Snx18, Parp8, Fgf10, ENSMUSG00000086709, Nim1k, ENSMUSG00000114369, Pxk,
Ube2e1, Gm22499, Dusp29, Gm23502, Vdac2, Gm37590, Zcchc24, Pde12, ENSMUSG00000096052, Mir7672, Appl1, Il17rd, ENSMUSG00000089241, Gm49084, Gm28651, Mir378c, Gm6498, ENSMUSG00000114985, Oxa1l, Slc7a7, Haus4, Ajuba, Ppp1r3e, Gm49130, Emc9,
Gm25887, Parp4, Ift88, Lats2, Gm49361, Mtmr6, Tnfrsf19, Sacs, Xkr6, Ptk2b, Cdca2, Tnfrsf10b, Gm49417, Nudt18, Dmtn, Rcbtb2, Sucla2, Enox1, Dgkh, Gm4350, Uchl3, Farp1, ENSMUSG00000090674, Gm48956, Fbxl7,
Otulinl, Gm49300, Rnf19a, Zfp706, Gm26766, Ncald, Fzd6, ENSMUSG00000097875, Cthrc1, Gm18092, Pkhd1l1, Ebag9, Eif3h, Med30, Derl1, 9130401M01Rik, ENSMUSG00000099295, Gm49014, Phf20l1, Tg, Fam135b, Ago2, Adgrb1, ENSMUSG00000093340, Arc,
Top1mt, Hsf1, Bop1, Catsperq, Card10, Sh3bp1, Gm49510, ENSMUSG00000084864, Pdxp, Kcnj4, Ddx17, Gtpbp1, Cbx6, Npcd, ENSMUSG00000088219, Mgat3, Rps19bp1, Slc25a17, Rangap1, Xrcc6, Tnfrsf13c, Smdt1, Pacsin2, Tspo, Ttll12,
Samm50, Shisal1, Arhgap8, Gm20556, Wnt7b, Gm49539, Gramd4, Dennd6b, Adm2, Sco2, ENSMUSG00000115993, 9430014N10Rik, 4833422M21Rik, Gm32885, Slc48a1, Hdac7, Adcy6, Gm49442, 1700120C14Rik, Gm20564, Slc11a2, Dazap2, ENSMUSG00000097093, Smagp, Bin2,
Slc61a1, Hoxc10, Crebbp, Glis2, Glyr1, Ubn1, Eef2kmt, Tnp2, Snx29, Cpped1, Mrtfb, Cebpd, Ccdc116, Ydjc, Lztr1, B3gnt5, Abcf3, Gm15760, Clcn2, Gm46544, Lpp, P3h2, Ccdc50, Atp13a3, Acap2,
Bdh1, Gm15743, Meltf, Senp5, Fyttd1, Lrch3, B4galt4, Cfap44, Tfg, Cmss1, Cadm2, Robo1, Nrip1, Chodl, Bach1, Sod1, Scaf4, Gm49708, Gm49709, ENSMUSG00000116582, Sim2, Hlcs, Scaf8, Gm21926, Rsph3b,
Gm49719, Fndc1, Afdn, Psmb1, Tbp, Chd1, Zfp53, Zfp213, Bicdl2, Flywch1, Gm16275, ENSMUSG00000117488, Prss30, Eci1, Pgp, Nherf2, Rpl3l, Nme3, Ube2i, Dusp1, Kifc5b, Pi16, Pim1, Gm50017, Gm50240,
Zfp563, Zfp81, Tnfrsf21, ENSMUSG00000073394, Mrps18a, Rsph9, Gtpbp2, Abcc10, Slc22a7, Ppp2r5d, ENSMUSG00000103753, Rab5a, Zfp119b, Ranbp3, Alkbh7, Trip10, Efna5, Gm4701, Ankrd12, Gm9320, Gm49909, Yipf4, Crim1, ENSMUSG00000117648, Cebpz
